Organism: Homo sapiens
Source: ChEA3 tissue library, other lower GI
Content: genes co-expressed with the factor in samples of this tissue

Co-expressed genes (300):
BMPR1A, SENP2, PBRM1, MSH6, USF3, ZZZ3, BTBD7, ZYG11B, NIPBL, WAPL, KIF1B, UBR5, SPAG9, TRPM7, APAF1, DICER1, KTN1, PHF3, RAPGEF2, LATS1, PHC3, UBXN7, ZNF45, ZFC3H1, UBR3,
NSD3, DOCK7, NCOA3, AQR, TNKS, USP33, PIK3C2A, ZNF587, CAND1, KIF5B, MED13, RNF169, HECTD1, ZC3H11A, AVL9, ARFGEF1, PDS5A, GNAI3, LRP6, KBTBD2, ATF7IP, TOPBP1, TRIP12, KIDINS220, KPNA4,
LNPEP, AGO3, STAG2, FGD6, RYK, ANKIB1, DCAF10, SENP6, RLIM, STAG1, DYRK1A, NHLRC2, IREB2, TMEM245, CD47, LIN54, PJA2, ASH1L, BRAF, ZNF264, ICE1, AKAP10, KMT2E, ZNF841, GTF2I,
NEK4, XPO4, BMPR2, AKAP11, SECISBP2, CSDE1, SLC30A6, ZBTB37, SMAD4, DENND4A, ZNF33B, TPR, SCAF8, AFF4, PIK3CA, PSME4, CDK13, HIPK1, SENP5, RB1CC1, KLHL15, SP1, NUP160, EXOC2, UBE4A,
CUL3, ZNF12, PGAP1, CACUL1, RAB3GAP2, ZFX, SNX13, NCKAP1, ZDBF2, ZNF621, ATP7A, VIRMA, ARID2, ZNF639, ACAP2, HERC4, HACE1, NF1, UBR1, TMED8, HOOK3, SCAF11, DOP1A, PPP3CB, ZBTB34,
SP3, PPP2R5C, RABGAP1, MARCHF6, BIVM-ERCC5, INPP4A, ZNF644, TRAPPC11, SYDE2, UBE3A, TPP2, SFT2D2, CLASP2, SOS1, PPIP5K2, SMCHD1, IPO5, EPC2, KAT6A, ZNF623, WAC, NAA25, DLG1, RUFY3, FEM1B,
DNM1L, MEGF9, PPP4R3A, AHCTF1, ARIH1, KCTD20, KPNA1, UBTD2, MED23, ZKSCAN1, ANKHD1, NPEPPS, RC3H1, TASOR, ITGB1, TAPT1, CCDC50, TBC1D12, TNKS2, FBXO30, DDHD2, SPG11, RICTOR, BRWD3, MEX3C,
PCM1, STRN, DHX15, VPS41, SLC35F5, USP32, RNF217, DNAJC3, AGFG1, RALGAPB, BRD10, SYNRG, WDR11, JMJD1C, RBL1, USP24, RLF, PRKCI, SLC9D1, CAPN7, PTBP2, TRIP11, ICE2, TRAPPC8, PPP1R12A,
N4BP2, NUDT4, UGGT1, CPD, MIB1, TBL1XR1, ERBIN, OPA1, HPS3, TRIM33, HP1BP3, TCF20, WWP1, ZNF780B, ZFP62, MAP4K3, MAN1A2, CPSF2, CHD1, PCNX4, TOGARAM1, VPS50, ARHGEF12, DENND4C, PLS3,
BLTP3B, NUP58, ZNF548, REST, MSL2, INTS8, RAB22A, EIF4G2, NR2C2, KIAA1217, CCNT1, RANBP2, RASAL2, TOP2B, CLTC, ZNF33A, ALS2, ATXN7, CDK17, RMND5A, ZNF518B, GNB4, AGO4, IBTK, TRIM44,
SMARCA5, PPP6R3, SPRED1, AEBP2, DNTTIP2, NUP50, ZNF207, LTN1, CLOCK, MKLN1, MATR3, HECW2, RIF1, PTK2, VEZT, ZC3H12C, RO60, RAP2A, EYA3, KLHL9, SCYL2, THAP12, AGPS, SBNO1, SOWAHC,
TMTC2, ZBTB44, ZFYVE9, GTF3C4, TTL, ZNF121, RBM12, ODR4, POLA1, ATG2B, GSK3B, SMAD2, HNRNPLL, SUCO, FER, ACVR2B, MTMR9, NAA30, LEMD3, FBXO9, MAP3K2, UBR2, ZMYM4, NADK2, DNAJC13

Transcription factor: RBSN (rabenosyn, RAB effector)
